# PMC5145815-mmc4.xlsx-Meth Diff CTCF Figure 2E-Target Curated CTCF

Organism: Homo sapiens
Source: Enrichr library Rummagene transcription factors
Set type: gene sets mined from supplementary tables of open-access papers
Resource: https://rummagene.com/

Genes (192):
ZBTB33, ELK1, GATA2, POU2F2, CEBPB, POU5F1, SIX5, STAT3, SMARCC2, ERG, YY1, ELF1, HSF1, SIN3A, JUNB, GATA1, BATF, STAT2, UBTF, NR2C2, ZNF217, ATF3, FOSL1, CHD1, MYB,
AFF1, FOXM1, TEAD4, PRDM1, NRF1, NFYA, IRF1, HDAC8, MAFF, JUND, LMO2, ZNF263, E2F6, KDM4A, GATA3, HNF4G, RAD21, NCOR2, EP300, RCOR1, HDAC6, EGR2, RUNX1, FOXA2, IRF3,
SMAD1, MAFK, BCL3, BCL6, PBX3, NANOG, SUPT20H, PPARGC1A, NFIC, FOSL2, BRF2, GTF2F1, ZEB1, CBFB, NOTCH1, NR2F2, STAT1, EBF1, PML, CEBPA, E2F1, FOS, BACH2, MYH11, CTCF,
FOSB, RNF2, TAF1L, GABPA, HNF4A, MTA3, RUNX1T1, SUZ12, TAF1, NCOR1, BACH1, ZKSCAN1, TP53, MED21, TCF3, BRF1, CBX3, CDK9, CTBP2, SMC3, ELK4, TAF7, KDM5C, POLR3A, ZZZ3,
MXI1, KDM5B, TAL1, SMARCA4, BCLAF1, SOX2, USF1, RXRA, RBBP5, REST, SPI1, GTF3C2, MEF2C, WRNIP1, SRF, SIRT6, MBD4, SMAD3, CCNT2, HMGN3, IRF4, NELFE, BCL11A, USF2, RBPJ,
SMC1A, HDAC2, IKZF1, ZNF274, SAP30, SETDB1, SMARCB1, EGR1, MAZ, CTCFL, FLI1, SMARCC1, CBX2, SP1, MED1, ZNF143, FOXP2, TCF7L2, MEIS1, TCF12, NSD2, MYBL2, RFX5, POLR2A, FOXA1,
E2F4, RUNX3, BRCA1, MAX, ZBTB7A, SP4, NFYB, SP2, BHLHE40, CREBBP, LYL1, PHF8, KDM1A, HDAC1, ATF1, STAT5A, NANOGP8, KMT2A, ETS1, TRIM28, NFATC1, NFE2, MEF2A, ARID3A, BDP1,
GTF2B, IRF2, CBX8, CDK7, TBL1XR1, NANOGP1, CHD2, TBP, BRD4, CREB1, EZH2, ATF2, POU5F1B, GFI1B, BCOR, THAP1, CEBPD

Study: PMC5145815
